Organism: Xenopus tropicalis
Source: Gene Ontology annotations
Aspect: biological process
Evidence codes: IBA biological aspect of ancestor

Genes annotated directly (1):
- XB5759208 (protein brambleberry-like): involved in, IBA

GO term: karyomere membrane fusion
Process whereby karyomere membranes fuse during interphase to form a single lobed nucleus.
Identifier: GO:0061472
Parent terms: is a organelle membrane fusion; is a mitotic cell cycle process; part of mitotic nuclear membrane reassembly
